GO term: autophagosome maturation
Species: Xenopus laevis
Database: Gene Ontology annotations
Description: Removal of PI3P and Atg8/LC3 after the closure of the phagophore and before the fusion with the endosome/lysosome (e.g. mammals and insects) or vacuole (yeast), and that very likely destabilizes other Atg proteins and thus enables their efficient dissociation and recycling.
Identifier: GO:0097352
Synonyms: autophagic vacuole fusion; autophagic vacuole maturation
Parent terms: is a protein-containing complex disassembly; part of macroautophagy
Aspect: biological process
Evidence codes: ISS sequence or structural similarity

Genes annotated directly (1):
- vcp.S (valosin containing protein S homeolog): acts upstream of or within, ISS
